Organism: Homo sapiens
Source: ChEA3 tissue library, heart
Content: genes co-expressed with the factor in samples of this tissue

Co-expressed genes (300):
ATG4D, MCRS1, TMEM201, APBB1, R3HCC1, PCBP4, MRPL28, ZNF219, MCAT, PMPCA, MIGA2, PTGES2, COQ8B, SMG5, SRF, ZNF787, THAP4, CCDC106, EEFSEC, LRRC14, ZNF865, PREB, ZNF768, CLPP, PPP5C,
GTPBP6, BCKDK, REPIN1, ARRDC1, PRX, HDHD5, FBXL15, FBXW5, FPGS, DDX28, THAP11, RBM42, POLRMT, FAM3A, ERCC1, MRPL38, SLC39A3, PIN1, ZNF511, ACTR1B, MBD3, ST6GALNAC4, KCNH2, DNPEP, PDXP,
GPSM1, BCAT2, NUDT16L1, FLOT1, RNF5, TAF6L, BAG6, SCAND1, DMAC2, RNF31, NOSIP, POLD2, ZNF853, SDHAF1, SGTA, BAP1, TBC1D25, URM1, COMTD1, FIZ1, CIAO3, TMEM129, OXLD1, RP5-1187M17.10, NELFB,
JPH2, ANTKMT, UBL4A, BORCS6, ZER1, ZBTB22, ABHD8, CDC34, AKT1, DOHH, DYNC2I2, MRPS26, NRTN, HYAL2, MPND, DAB2IP, PWWP2B, HSD17B10, ERI3, ASB13, SLC35A4, NECAB3, TMEM203, SLX9, MED25,
MAF1, TUBB4B, TIMM17B, C8orf82, DGCR6L, PUF60, IRF2BP1, CTDSP1, IDH3G, FASTK, RPP25L, ISOC2, CUEDC2, A4GALT, DHPS, VPS28, ST3GAL3, UBL7, GLI4, ZNF358, RAB40C, PGAP3, ALDH4A1, MRPS18A, PEX16,
B4GAT1, SPSB3, UCK1, MCRIP1, PPP1R37, PTDSS2, B3GALT4, PHETA1, KLHDC8B, PCIF1, CHMP1A, TOM1, STRN4, ELAC2, ABHD17A, GPS1, POMGNT2, ZMAT5, REXO1, LRRC47, HSPBP1, PLEKHH3, ATP5MC2, RAB11B, TAB1,
HDAC5, CTBP1, SAMD1, ZNF784, TUSC2, ROGDI, PPP2R1A, ENTPD6, PITPNM1, NR2F6, TELO2, DMPK, MAP2K2, PLEKHM2, DHX30, TBL3, HIGD2A, MRPS34, AIP, AURKAIP1, MRPL12, HSF1, PPP1CA, DOK7, SIVA1,
RGL2, JMJD7, ENDOG, ARHGEF10L, ARPIN-AP3S2, LRP3, CDK9, PPP1R26, USF2, PNMT, RNF208, SELENOO, CIAPIN1, RABEP2, TSSC4, ZFTRAF1, SF3B5, CHMP7, PSMC3, PANK4, SART1, CIAO2B, B3GNT8, SNTA1, DUS1L,
ECI1, CLTB, TMED1, INTS11, TPRN, BAK1, ARVCF, NT5C, CASKIN2, SHARPIN, AAMP, PTPA, PRDX2, SZRD1, KCTD2, PMF1, EMC6, TRABD, JUP, MRM1, CDIP1, PRADC1, RTL8C, PPIF, KLHDC3,
TP53I13, LAMTOR1, C19orf53, NAXE, SLC16A5, EIF3G, BCAR1, NDUFA11, SSNA1, TLE2, TRIR, FAM131C, CD2BP2, ZC3H3, HEXD, NFKBIL1, TTC38, BBLN, STX10, GIT1, ADCK5, C16orf86, BABAM1, NR1H2, HK1,
GORASP1, FBRSL1, POLR2I, DUS3L, PPP2R5D, GYS1, INPP5J, MARCHF9, RANGRF, TUFM, MIB2, METTL26, HMOX2, TPGS1, PSMB6, DCXR, HACL2, NKIRAS2, SCRIB, RPUSD1, IGHMBP2, EGLN2, ANAPC2, ACTR1A, XAB2,
PICK1, THRA, GAS2L1, SLC66A2, SELENOW, NDUFS8, POR, ARF5, NDUFB11, PNKP, PIGQ, DHX16, ATAD3A, ASPSCR1, YJU2, SERTAD3, MRPL10, FAAP100, OTUB1, TNIP1, PACS2, EIF2B5, ADRM1, EEF1A2, MRPL43

Transcription factor: ZBTB42 (zinc finger and BTB domain containing 42)
